PMC3145766-pone.0022856.s007.xlsx-Down-reg-overrep-bp-BINGO-Unnamed 132
Homo sapiens, Enrichr library Rummagene signatures

Study: PMC3145766
Set type: gene sets mined from supplementary tables of open-access papers
Resource: https://rummagene.com/

Labelled down (10):
- ARG2 (arginase 2)
- CCKBR (cholecystokinin B receptor)
- COLEC12 (collectin subfamily member 12)
- ETS1 (ETS proto-oncogene 1, transcription factor)
- JARID2 (jumonji and AT-rich interaction domain containing 2)
- MCM2 (minichromosome maintenance complex component 2)
- NAGPA (N-acetylglucosamine-1-phosphodiester alpha-N-acetylglucosaminidase)
- NCBP1 (nuclear cap binding protein subunit 1)
- PNO1 (partner of NOB1 homolog)
- TEX10 (testis expressed 10)
